# PMC11351910__F3

Organism: Homo sapiens
Source: Harmonizome dataset PFOCR Pathway Figure Associations 2024
Set type: pathway
Association: protein-pathway associations extracted from figures in published literature
Measurement: association by literature curation

PI3K/AKT signaling pathway and miRNAs in pancreatic cancer (Pathway Figure Optical Character Recognition, )

Genes (7):
- EGF (epidermal growth factor)
- EGFR (epidermal growth factor receptor)
- MTOR (mechanistic target of rapamycin kinase)
- MUC4 (mucin 4, cell surface associated)
- PDK1 (pyruvate dehydrogenase kinase 1)
- PTEN (phosphatase and tensin homolog)
- TP53 (tumor protein p53)

Study: PMC11351910
Link: https://pfocr.wikipathways.org/figures/PMC11351910__F3.html
